# negative regulation of IP-10 production

Organism: Canis lupus familiaris
Source: Gene Ontology annotations
Aspect: biological process
Evidence codes: IEA electronic annotation

Any process that stops, prevents, or reduces the frequency, rate, or extent of production of IP-10.

Genes annotated directly (2):
- OAS1 (2'-5'-oligoadenylate synthetase 1): involved in, IEA
- OAS3 (2'-5'-oligoadenylate synthetase 3): involved in, IEA

Identifier: GO:0071659
Synonyms: negative regulation of chemokine (C-C motif) ligand 10 production; negative regulation of CXCL10 production
Parent terms: is a negative regulation of chemokine production; is a regulation of IP-10 production
Regulates: negatively regulates IP-10 production
